Gene list: PMC11278003__F5
Species: Homo sapiens
Database: Harmonizome dataset PFOCR Pathway Figure Associations 2024
Description: KEGGs pathway and GO molecular function (MF) analysis based on AD correlated interactors of Apaf-1 and TNFA (Pathway Figure Optical Character Recognition, )
Study: PMC11278003
Link: https://pfocr.wikipathways.org/figures/PMC11278003__F5.html
Set type: pathway
Association: protein-pathway associations extracted from figures in published literature
Measurement: association by literature curation

Genes (9):
IL10, GAPDH, IL1B, CRP, INS, IL6, TLR4, TNF, CD4
